Glarea lozoyensis ATCC 20868: curated Gene Ontology annotations
Source: UniProt-GOA
Evidence codes: ISS sequence or structural similarity

2-isopropylmalate synthase activity (molecular function, GO:0003852)
- gloH (Isopropyl malate synthase gloH): enables, ISS

3-isopropylmalate dehydrogenase activity (molecular function, GO:0003862)
- gloI (3-isopropylmalate dehydrogenase gloI): enables, ISS
